Organism: Pseudomonas aeruginosa PAO1
Source: Gene Ontology annotations
Aspect: biological process
Evidence codes: IBA biological aspect of ancestor; IMP mutant phenotype

Genes annotated directly (3):
- braC (branched-chain amino acid ABC transporter substrate-binding protein BraC): involved in, IMP PMID:18833300
- braF (ABC transporter ATP-binding protein): involved in, IMP PMID:18833300; IBA
- PA4910 (ABC transporter ATP-binding protein): involved in, IBA

GO term: L-valine import across plasma membrane
The directed movement of L-valine from outside of a cell, across the plasma membrane and into the cytosol.
Identifier: GO:1903805
Synonyms: L-valine import into cell
Parent terms: is a amino acid import across plasma membrane; is a L-valine transmembrane transport
